GO term: methylated-DNA-[protein]-cysteine S-methyltransferase activity
Species: Aspergillus nidulans FGSC A4
Database: Gene Ontology annotations
Description: Catalysis of the reaction: DNA (containing 6-O-methylguanine) + (protein)-L-cysteine = DNA (without 6-O-methylguanine) + protein S-methyl-L-cysteine.
Identifier: GO:0003908
Synonyms: DNA-6-O-methylguanine:[protein]-L-cysteine S-methyltransferase activity; MGMT
Parent terms: is a S-methyltransferase activity; is a protein methyltransferase activity
Aspect: molecular function
Evidence codes: IEA electronic annotation

Genes annotated directly (1):
- ANIA_04587 (MGMT family protein): enables, IEA
